Organism: Sus scrofa
Source: Gene Ontology annotations
Aspect: biological process
Evidence codes: IBA biological aspect of ancestor; IEA electronic annotation; ISS sequence or structural similarity

Genes annotated directly (4):
- MT3 (metallothionein 3): involved in, ISS; IBA
- SLC30A5 (solute carrier family 30 member 5): involved in, IEA; IBA
- SLC39A13 (solute carrier family 39 member 13): involved in, IBA; IEA
- SLC39A7 (solute carrier family 39 member 7): involved in, IEA; ISS; IBA

Genes annotated directly: involved in, IEA (11):
- ATP13A2 (ATPase cation transporting 13A2)
- SLC1A1 (solute carrier family 1 member 1)
- SLC30A7 (solute carrier family 30 member 7)
- SLC30A8 (solute carrier family 30 member 8)
- SLC39A4 (solute carrier family 39 member 4)
- SLC39A8 (solute carrier family 39 member 8)
- SLC39A9 (solute carrier family 39 member 9)
- TMC6 (transmembrane channel like 6)
- TMC8 (transmembrane channel like 8)
- TMEM163 (transmembrane protein 163)
- ZNG1 (Zn regulated GTPase metalloprotein activator 1)

Genes annotated directly: involved in, IBA (10):
- MT1E (metallothionein-1E-like)
- A0A287AI89
- MT4 (metallothionein 4)
- MT1F
- MT1C
- MT-2B (metallothionein-2A)
- LOC102166944
- MT2B
- MT1D (metallothionein-1E)
- MT1A (metallothionein 1A)

GO term: intracellular zinc ion homeostasis
A homeostatic process involved in the maintenance of a steady state level of zinc ions within a cell.
Identifier: GO:0006882
Synonyms: cellular zinc ion homeostasis
Parent terms: is a intracellular monoatomic cation homeostasis; is a inorganic ion homeostasis
